# ZFP69B (ZFP69 zinc finger protein B)

Organism: Homo sapiens
Source: ChEA3 tissue library, innate immunity
Content: genes co-expressed with the factor in samples of this tissue

Co-expressed genes (300):
PRR32, ZMPSTE24, NBPF4, SQLE, XAGE1A, CAP1, MAGEB2, SP9, TWIST1, DCAF12L1, NFYC, XAGE1B, KNOP1P1, AGT, DYNLT5, HMGA1P1, SPATA31F3, INAVA, PINLYP, SMAP2, TMTC1, CYP19A1, CTD-2620I22.2, RLF, TDO2,
C3orf80, NKX6-1, NKX2-4, OTX1, CSPG4P13, AR, MTSS1, YBX1, FOXJ3, FOXL2, ROBO4, NOMO1, PPP1R2P4, CITED4, COL9A2, SHOX2, YBX1P1, CARS1P2, SPATA31F2P, PCDHGA11, PRR16, ADCY8, FOXE1, RFX8, ZNF280A,
TRPM8, ISM1, ADAMTS8, UCN2, P3H1, ULBP2, CCL21, PPFIBP1, BARX1, ZFP69, APOC2, PABPC4, KLHL38, SATB2, SLC39A14, PPT1, DMRT3, BHLHE22, IGFBP3, PTGS1, ERMAP, CTPS1, AC255361.1, RP11-550F7.1, DMRT2,
KCNQ4, HMGA1, VAV3, RP11-3J10.7, MFSD2A, MEIOB, PKDCC, TRIT1, RGS13, PEX5L, SPA17, TTC29, SHANK1, TBX18, ALX4, RP11-726G23.10, SPNS2, PPCS, EXO5, RP5-1052I5.2, SPATA9, FAM91A3P, ZNF684, MYEOV, DUSP9,
GLUD2, ADAMTS15, PCDHB6, BMP8B, MSL3B, KIF17, FAM216B, NT5C1A, SLC22A31, NBPF22P, NTSR1, LRRC3B, RP11-201K10.3, RP11-353N4.5, NRG1, PCDH20, MAP3K7CL, RP11-685B14.3, RP11-347H15.1, NBPF6, SYNJ2, CMYA5, SZT2, ERLIN2, ZNF117,
SLC25A24P2, CSPG4, LANCL3, RPS6KA2, PCDHB8, RAB11FIP5, FTH1P15, CDK6, ALKAL1, RP11-488L18.4, HSPE1P3, SLC20A1, NOMO3, KDM4A, GABRR2, WIPF3, TBX15, HDAC9, RTL3, GGTLC4P, NT5E, ABCC6, MLNR, FBXO28, ERMP1,
GPC3, C5AR2, HSPB7, DUSP7, SPRY2, B4GALT3, EI24, SLC20A2, HMGN2P6, VSIG2, ZNF697, TMT1B, RP11-403I13.9, WWC2, WT1, ITGA5, ENTR1P2, NOS2, TMPRSS11F, WDR26, PPIE, OXCT2, HDGF, PCM1, CACNA1E,
TUT7, GIPC3, CD109, RGS16, FAM86B3P, ADPRHL1, TXNP5, TAF5L, TMEM184C, LIMS1, ATP8B2, CDC42SE1, PCSK6, RP11-488L18.6, PTPRK, TBL2, FOXD1, CPNE2, RADX, SASH1, RP3-342P20.2, FXYD6P2, TSPYL5, COX6A1P2, MYO1E,
WDR3, NOMO2, KCNN2, SLC4A7, PRAME, XRCC1, MAK16, AMY1C, NKX3-2, POLR3D, EPRS1, BX842568.2, DPEP1, RP11-889L3.4, RASGRF1, SLC45A3, NRGN, C6orf120, TBX20, PHLDA1, HYDIN2, DOCK10, ULBP3, RIMS3, S100A16,
XK, CDK20, MTND2P28, HYOU1, IRGQ, CDK19, HS2ST1, KCNIP2, PTGES3L-AARSD1, ADAM17, NOL6, RP11-314A20.1, ALCAM, DUSP6, ABHD17AP5, CCDC144NL, ARCN1, SLITRK4, PFKFB4, STK10, OLA1, DAZL, HMGN2P3, VASP, MID1IP1,
HSPB3, TFB2M, POP1, SDC2, TAB2, CCND1, RARG, HSD3BP5, RP11-244F12.1, NID1, HEYL, UTP25, TMEM215, SPTLC1P1, AHCTF1, SYNCRIP, RPL13AP5, EDEM3, RGS1, SH3RF1, THAP12P3, RAB3GAP2, TRMT13, RPL12P38, MCFD2,
SRF, MARVELD1, RECK, TRPC5OS, KRT12, TBCE, LASP1, LTV1, ARHGAP30, FIBCD1, SLC41A1, KRT18P32, COL6A1, RXFP1, MACROH2A1, MFSD2B, PRRC2A, SCMH1, METAP1, ME3, TRHDE, MEIS3P2, SACK1H, MTHFD1L, CBS
